Disease: ovarian dysgenesis 9
Species: Rattus norvegicus
Database: Rat Genome Database disease ontology annotations
Description: A 46 XX gonadal dysgenesis characterized by severe nonsyndromic primary ovarian insufficiency with primary amenorrhea, hypoplastic or absent ovaries, and delayed bone age that has material basis in homozygous mutation in the SPIDR gene on chromosome 8q11.
Identifier: DOID:0061013
Synonyms: ODG9
Parent terms: is a autosomal recessive disease; is a 46 XX gonadal dysgenesis
Evidence codes: ISO sequence orthology

Genes annotated directly (1):
- Spidr (scaffold protein involved in DNA repair): ISO from OMIM; ISO from ClinVar PMID:25741868
